Organism: Canis lupus familiaris
Source: Gene Ontology annotations
Aspect: biological process
Evidence codes: IBA biological aspect of ancestor; IEA electronic annotation; ISS sequence or structural similarity

Genes annotated directly (5):
- DESI1 (desumoylating isopeptidase 1): involved in, IBA
- LOC119867725 (GTP-binding nuclear protein Ran-like): involved in, IBA
- NUP160 (nucleoporin 160): involved in, IBA
- RAN (RAN, member RAS oncogene family): involved in, IBA; ISS
- XPO6 (exportin 6): involved in, IEA; IBA

Genes annotated directly: involved in, IEA (10):
A0A8I3N0Z8, CALR, NUP42, RANBP17, RANBP3, RANBP3L, SMURF1, TGFB1, XPO1, XPO5

Genes annotated directly: involved in, IBA; IEA (6):
STRADA, STRADB, XPO7, CSE1L, CCHCR1, XPO4

GO term: protein export from nucleus
The directed movement of a protein from the nucleus into the cytoplasm.
Identifier: GO:0006611
Synonyms: protein export from cell nucleus; protein export out of nucleus; protein transport from nucleus to cytoplasm; protein-nucleus export
Parent terms: is a intracellular protein transport; is a nuclear export
